Organism: Canis lupus familiaris
Source: Gene Ontology annotations
Aspect: biological process
Evidence codes: IDA direct assay

Genes annotated directly (1):
- FXYD1 (FXYD domain containing ion transport regulator 1): involved in, IDA PMID:21454534

GO term: negative regulation of protein glutathionylation
Any process that decreases the rate, frequency, or extent of protein glutathionylation. Protein glutathionylation is the protein modification process in which a glutathione molecule is added to a protein amino acid through a disulfide linkage.
Identifier: GO:0010734
Synonyms: negative regulation of protein amino acid glutathionylation
Parent terms: is a regulation of protein glutathionylation; is a negative regulation of protein modification process
Regulates: negatively regulates protein glutathionylation
